Solenopsis interrupta: curated Gene Ontology annotations
Source: UniProt-GOA
Evidence codes: ISS sequence or structural similarity

social behavior (biological process, GO:0035176)
- Gp-9 (Pheromone-binding protein Gp-9): involved in, ISS

extracellular region (cellular component, GO:0005576)
- Gp-9: located in, ISS
